Organism: Caenorhabditis elegans
Source: Alliance of Genome Resources curated wild-type expression

Genes expressed here (3):
- fkh-2 (Forkhead box protein fkh-2): (Nematoda Life Stage, in situ reporter) PMID:11044397
- hlh-1 (Myoblast determination protein 1 homolog): (Nematoda Life Stage, RNA in situ) PMID:7607073
- pha-1 (F-box domain-containing protein;FTH domain-containing protein): (Nematoda Life Stage, in situ reporter) PMID:7607088

Structure: Dppppa
Embryonic cell of pedigree Dppppa.
Identifier: WBbt:0006265
Parent terms: is a body wall muscle cell from D lineage; is a embryonic cell; is a DMR muscle
